# microvillus assembly (GO:0030033)

Organism: Mus musculus
Source: miEAA, GO Annotations indirect mature

microRNAs (24):
mmu-let-7b-5p, mmu-miR-1192, mmu-miR-124-3p, mmu-miR-136-5p, mmu-miR-141-3p, mmu-miR-145a-5p, mmu-miR-149-5p, mmu-miR-17-5p, mmu-miR-181a-5p, mmu-miR-1912-3p, mmu-miR-223-3p, mmu-miR-26a-5p, mmu-miR-297a-5p, mmu-miR-3095-5p, mmu-miR-30e-5p, mmu-miR-466h-3p, mmu-miR-495-3p, mmu-miR-5098, mmu-miR-511-5p, mmu-miR-669f-3p, mmu-miR-693-3p, mmu-miR-742-3p, mmu-miR-758-3p, mmu-miR-9-5p
